Organism: Xenopus tropicalis
Source: Gene Ontology annotations
Aspect: biological process
Evidence codes: IBA biological aspect of ancestor

Genes annotated directly (1):
- srr (serine racemase): involved in, IBA

GO term: D-serine biosynthetic process
The chemical reactions and pathways resulting in the formation of D-serine, the D-enantiomer of serine, i.e. (2R)-2-amino-3-hydroxypropanoic acid. D-serine is often formed by racemization of L-serine.
Identifier: GO:0070179
Synonyms: D-serine anabolism; D-serine biosynthesis; D-serine formation; D-serine synthesis
Parent terms: is a amino acid biosynthetic process; is a non-proteinogenic amino acid biosynthetic process
